Organism: Homo sapiens
Source: miEAA, miRPathDB GO Cellular component mature

microRNAs (1):
hsa-miR-155-5p

microRNA set: tetraspanin-enriched microdomain
